RAB27A
Homo sapiens, Harmonizome dataset Pathway Commons Protein-Protein Interactions

RAB27A, member RAS oncogene family. The protein encoded by this gene belongs to the small GTPase superfamily, Rab family. The protein is membrane-bound and may be involved in protein transport and small GTPase mediated signal transduction. Mutations in this gene are associated with Griscelli syndrome type 2. Alternative splicing occurs at this locus and four transcript variants encoding the same protein have been identified. [provided by RefSeq, Jul 2008] (NCBI Entrez Gene Database, 5873)

Link: http://www.ncbi.nlm.nih.gov/gene/5873
Set type: interacting protein
Association: protein-protein associations from low-throughput or high-throughput protein-protein interaction data
Measurement: association by data aggregation

Genes (34):
- UNC13D (unc-13 homolog D)
- GZMB (granzyme B)
- MYRIP (myosin VIIA and Rab interacting protein)
- LRIF1 (ligand dependent nuclear receptor interacting factor 1)
- RABGGTB (Rab geranylgeranyltransferase subunit beta)
- RPH3AL (rabphilin 3A like (without C2 domains))
- APP (amyloid beta precursor protein)
- SYTL1 (synaptotagmin like 1)
- MYO5A (myosin VA)
- RIMS1 (regulating synaptic membrane exocytosis 1)
- EXPH5 (exophilin 5)
- SYTL4 (synaptotagmin like 4)
- GDI1 (GDP dissociation inhibitor 1)
- SYTL2 (synaptotagmin like 2)
- RBM48 (RNA binding motif protein 48)
- CEP126 (centrosomal protein 126)
- INS (insulin)
- RIMS2 (regulating synaptic membrane exocytosis 2)
- ADRB2 (adrenoceptor beta 2)
- STX1A (syntaxin 1A)
- SYTL3 (synaptotagmin like 3)
- COPS6 (COP9 signalosome subunit 6)
- ZBTB16 (zinc finger and BTB domain containing 16)
- ACTA1 (actin alpha 1, skeletal muscle)
- SYTL5 (synaptotagmin like 5)
- UNC13B (unc-13 homolog B)
- RIF1 (replication timing regulatory factor 1)
- EEF1A1 (eukaryotic translation elongation factor 1 alpha 1)
- RPH3A (rabphilin 3A)
- FBXO6 (F-box protein 6)
- UBC (ubiquitin C)
- GDF9 (growth differentiation factor 9)
- MLPH (melanophilin)
- ERG28 (ergosterol biosynthesis 28 homolog)
